Organism: Homo sapiens
Source: ChEA3, Enrichr query co-occurrence library
Content: the 300 genes that most often appear with the factor in gene lists submitted for enrichment analysis

Co-occurring genes (299):
EGR1, NCOA3, ZNF823, HOOK2, ZNF627, FEM1C, HHAT, TXNIP, CREBRF, BHLHE40, CTDSP2, KLHL24, CHD6, PXDN, ZNF680, LRIG1, ZNF700, MRTFA, GNPDA1, COLEC11, PKN1, CITED2, PIK3R1, ZNF44, PDPK1,
ZNF14, ZNF91, HECA, PRKCSH, ID2, JUN, BTG2, ZNF441, ZNF302, JUNB, CADPS2, ZNF709, ZNF443, ITM2C, GADD45B, ZNF791, MELTF, ARRDC3, ZNF606, TP53INP1, TMT1A, SESN1, CELSR1, LCOR, PIGU,
YPEL2, FOS, SMIM29, DUSP12, EFNA2, DDIT4, IRF1, RSRP1, STAT1, ZNF555, ZNF440, SERPINB8, ID3, NR1D2, ZNF248, ZNF763, ZNF160, NR4A2, TRAF3, ARID5B, ZNF616, PCMTD1, RRM2B, THBS1, H2BC21,
POLR1G, FAM13B, ZNF490, TENT5C, RHOB, ZNF136, EPRS1, MLF2, CLK4, HBP1, IFIT3, HOOK1, YPEL3, RHOU, NFKBIA, ZNF189, FANCA, ZFHX3, MYLIP, TCF7L2, ZNF708, OSER1, SATB1, ZNF493, IFI6,
PLPPR3, MGAT4A, BAZ2B, DDOST, CEMIP2, ATOSA, MXD4, GABARAPL1, CSTB, SOX4, RIGI, CDKN1B, CRBN, ARRDC4, ZFP30, ZNF439, ZNF101, DAPK1, NFIB, DDX60, AURKB, BTG1, MRPS7, SRCAP, CEBPD,
ZNF675, CCNG2, ZNF254, ZNF799, NCOA7, ZNF227, AHNAK, DDR2, PBX1, DHX8, LUC7L3, TRIB2, MAP3K1, ARHGEF3, BCL6, ST6GAL1, ZBTB3, SMIM14, PRNP, VSIG2, NFIA, TSC22D3, MEIS1, CCNG1, CYFIP2,
NEDD9, ZNF250, SLC38A2, CDC42EP3, HBEGF, ZNF17, ACADM, ADM, PMAIP1, MALAT1, ZNF322P1, ZNF563, CYBRD1, CXCL10, NFIX, ZFP3, ZNF184, ZNF786, HIBADH, STK38L, LDLR, PRKCA, OGA, ZBTB44, GDF15,
SLC40A1, ID1, MCM2, KLF2, TPM1, DDIT3, MBOAT1, TNRC6B, PROS1, SMARCA2, FRAT2, ZNF12, ZNF266, ZNF253, ZNF181, LIFR, CDKN1A, POLR1B, RERE, PAIP2B, FOSB, BIRC3, PCDHB16, ARID4A, H2AC6,
FOXC1, MYC, DDX17, CYP1B1, PDCD4, DNPEP, PPP1R15A, IVNS1ABP, SLC20A1, SMAD3, ZKSCAN4, RNF141, ZNF92, CXXC5, STING1, KDM5B, SORT1, CHD7, KLF4, ACACB, CHD9, B3GNT2, SSBP2, ABCB1, ZNF420,
ZNF107, ZBED5, ZNF436, PTCH1, KBTBD7, RUNX1, PARP14, ANKRD12, ADD3, CXCR4, RGS2, ISG15, SEMA3C, IER2, DUSP6, FBXO33, PDE4D, H1-0, LONP1, YPEL5, RESF1, ZNF83, HNRNPU, IFI44, ABCA1,
CPEB2, ITPR1, RELB, HYAL1, RCBTB2, KLF9, TRIM22, ZNF395, ZNF551, DEPP1, ZBED8, PAG1, VPS13D, KRCC1, RNF103, SIRT1, MYB, TRIB1, GATD3, EIF2AK2, BAMBI, PTEN, ZNF397, NBPF1, ZNF10,
ZNF429, CEP68, NCOA2, TNFAIP3, PIK3IP1, FADS1, GMPR, KLF6, TSC22D1, HMGCS1, TP53INP2, ZNF562, ZNF267, ZNF431, ZNF529, ZNF561, ISG20, IQGAP2, CEBPB, LMO4, FZD1, ZBTB16, OGT, HIF1A

Transcription factor: ZNF564 (zinc finger protein 564)
